microRNA set: motile cilium (GO:0031514)
Species: Mus musculus
Database: miEAA, GO Annotations indirect mature

microRNAs (95):
- mmu-miR-101a-3p
- mmu-miR-101b-3p
- mmu-miR-106a-5p
- mmu-miR-107-3p
- mmu-miR-10a-5p
- mmu-miR-10b-5p
- mmu-miR-1187
- mmu-miR-1195
- mmu-miR-1198-5p
- mmu-miR-124-3p
- mmu-miR-129-1-3p
- mmu-miR-129-2-3p
- mmu-miR-129-5p
- mmu-miR-1306-5p
- mmu-miR-136-5p
- mmu-miR-139-5p
- mmu-miR-144-3p
- mmu-miR-150-5p
- mmu-miR-15a-5p
- mmu-miR-17-3p
- mmu-miR-17-5p
- mmu-miR-181a-5p
- mmu-miR-186-5p
- mmu-miR-1896
- mmu-miR-1930-5p
- mmu-miR-1950
- mmu-miR-1955-5p
- mmu-miR-1971
- mmu-miR-1981-5p
- mmu-miR-199a-5p
- mmu-miR-19b-3p
- mmu-miR-200a-3p
- mmu-miR-200b-3p
- mmu-miR-20b-5p
- mmu-miR-210-3p
- mmu-miR-223-3p
- mmu-miR-290a-5p
- mmu-miR-292a-5p
- mmu-miR-297a-5p
- mmu-miR-297b-5p
- mmu-miR-297c-5p
- mmu-miR-29b-1-5p
- mmu-miR-301b-3p
- mmu-miR-3059-5p
- mmu-miR-3060-3p
- mmu-miR-3064-5p
- mmu-miR-3083-5p
- mmu-miR-3085-3p
- mmu-miR-3089-5p
- mmu-miR-3090-3p
- mmu-miR-3094-5p
- mmu-miR-31-5p
- mmu-miR-3110-5p
- mmu-miR-324-3p
- mmu-miR-337-3p
- mmu-miR-337-5p
- mmu-miR-339-5p
- mmu-miR-340-5p
- mmu-miR-3473b
- mmu-miR-3473c
- mmu-miR-3474
- mmu-miR-350-3p
- mmu-miR-362-5p
- mmu-miR-370-3p
- mmu-miR-425-5p
- mmu-miR-448-5p
- mmu-miR-466a-3p
- mmu-miR-466a-5p
- mmu-miR-466d-3p
- mmu-miR-466d-5p
- mmu-miR-466e-5p
- mmu-miR-466f-3p
- mmu-miR-466i-5p
- mmu-miR-466k
- mmu-miR-466l-5p
- mmu-miR-466p-5p
- mmu-miR-470-5p
- mmu-miR-504-5p
- mmu-miR-509-5p
- mmu-miR-5101
- mmu-miR-5107-5p
- mmu-miR-511-3p
- mmu-miR-5125
- mmu-miR-5127
- mmu-miR-5135
- mmu-miR-541-5p
- mmu-miR-547-3p
- mmu-miR-582-5p
- mmu-miR-665-3p
- mmu-miR-686
- mmu-miR-691
- mmu-miR-706
- mmu-miR-758-3p
- mmu-miR-7b-5p
- mmu-miR-9-5p
